Relations of Homo sapiens EVPL in MSigDB transcription factor motif sets, through Pathway Commons

EVPL has its expression controlled by PAX4; SP1; TCF3.